# Metacestode

Organism: Homo sapiens
Source: Enrichr library Jensen TISSUES
Set type: genes or proteins expressed in a tissue or cell type
Resource: http://tissues.jensenlab.org/

Genes (9):
EML1, GSAP, HCFC1, MT-CO1, MT-ND1, PTF1A, SKIC8, SLITRK1, TXNRD3
